# autosomal dominant nonsyndromic deafness 20

Organism: Caenorhabditis elegans
Source: Alliance of Genome Resources disease annotations
Evidence codes: IEA electronic annotation

An autosomal dominant nonsyndromic deafness that is characterized by postlingual onset with high frequency progressive hearing loss and has material basis in mutation in the ACTG1 gene on chromosome 17q25.

Associated genes (4):
- act-1 (Actin-1): implicated via orthology, IEA based on ACT1 (Sce), ACTG1 (Hsa)
- act-2 (Actin-2): implicated via orthology, IEA based on ACT1 (Sce), ACTG1 (Hsa)
- act-4 (Actin;Actin-4): implicated via orthology, IEA based on ACT1 (Sce), ACTG1 (Hsa)
- act-5 (Actin): implicated via orthology, IEA based on ACT1 (Sce)

Identifier: DOID:0110550
Synonyms: autosomal dominant deafness 20; AUTOSOMAL DOMINANT NONSYNDROMIC HEARING LOSS 20; Deafness, autosomal dominant 20/26; DFNA20; DFNA26
Parent terms: is a autosomal dominant nonsyndromic deafness
